Organism: Homo sapiens
Source: Gene Ontology annotations
Aspect: molecular function
Evidence codes: IBA biological aspect of ancestor; IDA direct assay; IEA electronic annotation

Genes annotated directly (4):
- MTARC2 (mitochondrial amidoxime reducing component 2): enables, IDA PMID:20861021; IEA; IBA
- MOCOS: enables, IEA
- SUOX (sulfite oxidase): enables, IEA
- MTARC1 (mitochondrial amidoxime reducing component 1): enables, IDA PMID:20861021; IDA PMID:30397129; IEA; IBA

GO term: molybdenum ion binding
Binding to a molybdenum ion (Mo).
Identifier: GO:0030151
Synonyms: Mo ion binding; molybdenum binding
Parent terms: is a transition metal ion binding
